Organism: Caenorhabditis elegans
Source: Gene Ontology annotations
Aspect: biological process
Evidence codes: IBA biological aspect of ancestor

Genes annotated directly: involved in, IBA (13):
- C33F10.12 (Phosphate carrier protein, mitochondrial)
- F01G4.6 (Phosphate carrier protein, mitochondrial)
- pitr-1 (Phosphate transporter)
- pitr-6 (Phosphate transporter)
- C42C1.19 (MFS domain-containing protein;Major facilitator superfamily (MFS) profile domain-containing protein)
- pitr-4 (Phosphate transporter)
- F47B8.10 (Major facilitator superfamily (MFS) profile domain-containing protein)
- C14C10.1 (Phosphate carrier protein, mitochondrial)
- T05F1.8 (Phosphate carrier protein, mitochondrial)
- slc-25A10 (Mitochondrial dicarboxylate carrier)
- pitr-3 (Phosphate transporter)
- pitr-2 (Phosphate transporter)
- pitr-5 (Phosphate transporter)

Further genes annotated to more specific terms (1):
Y39A1A.22

GO term: phosphate ion transmembrane transport
The process in which a phosphate is transported across a membrane.
Identifier: GO:0035435
Synonyms: phosphate ion membrane transport
Parent terms: is a phosphate ion transport; is a transmembrane transport
Child terms with annotated genes: phosphate ion export across plasma membrane (1); mitochondrial phosphate ion transmembrane transport (4)
